Disease: amyotrophic lateral sclerosis type 23
Species: Danio rerio
Database: Alliance of Genome Resources disease annotations
Description: An amyotrophic lateral sclerosis that has material basis in heterozygous mutation in the ANXA11 gene on chromosome 10q22.
Identifier: DOID:0080225
Synonyms: ALS23; amyotrophic lateral sclerosis 23
Parent terms: is a amyotrophic lateral sclerosis
Evidence codes: IEA electronic annotation

Associated genes (4):
- anxa6 (annexin A6): implicated via orthology, IEA based on AnxB11 (Dme)
- anxa11a (annexin A11a): implicated via orthology, IEA based on ANXA11 (Hsa)
- anxa11b (annexin A11b): implicated via orthology, IEA based on ANXA11 (Hsa), AnxB11 (Dme), Anxa11 (Mmu)
- anxa4 (annexin A4): implicated via orthology, IEA based on AnxB11 (Dme)
